Disease: vitamin B12 deficiency
Species: Homo sapiens
Database: Rat Genome Database disease ontology annotations
Description: A vitamin metabolic disorder that results from low blood levels of vitamin B12.
Identifier: DOID:0050731
Synonyms: cobalamin deficiency; hypocobalaminemia; vitamin B12 deficiencies
Parent terms: is a vitamin metabolic disorder; is a Vitamin B Deficiency
Child terms with annotated genes: methylmalonic aciduria and homocystinuria type cblC (4); congenital intrinsic factor deficiency (1); transcobalamin II deficiency (1); pernicious anemia (1); Imerslund-Grasbeck Syndrome (4); Subacute Combined Degeneration (2)
Evidence codes: EXP inferred from experiment; IAGP association of genotype and phenotype; IEP expression pattern; ISO sequence orthology

Genes annotated directly (14):
- ABCD4 (ATP binding cassette subfamily D member 4): EXP from CTD PMID:22922874
- AMN (amnion associated transmembrane protein): IAGP from ClinVar; IAGP from ClinVar PMID:25741868
- CD40LG (CD40 ligand): treatment, ISO PMID:16716410
- FUT2 (fucosyltransferase 2 (H blood group)): IAGP from OMIM
- GPX3 (glutathione peroxidase 3): treatment, IEP PMID:11115425
- MYBPC3 (myosin binding protein C3): IAGP from ClinVar PMID:15519027
- MTR (5-methyltetrahydrofolate-homocysteine methyltransferase): ISO PMID:14646334
- CFL1 (cofilin 1): ISO PMID:25982389
- CBS (cystathionine beta-synthase): ISO PMID:2732804
- AIRE (autoimmune regulator): IAGP from ClinVar PMID:25741868
- TLN1 (talin 1): IAGP from ClinVar PMID:25741868
- PON1 (paraoxonase 1): IEP PMID:22568797
- CALR (calreticulin): ISO PMID:25982389
- TENM4 (teneurin transmembrane protein 4): IAGP from ClinVar PMID:25741868

Further genes annotated to more specific terms (8):
- THAP11 (THAP domain containing 11)
- MMACHC (metabolism of cobalamin associated C)
- CD40 (CD40 molecule)
- CBLIF (cobalamin binding intrinsic factor)
- CUBN (cubilin)
- TCN2 (transcobalamin 2)
- PRDX1 (peroxiredoxin 1)
- LOC126860871
